# arachidonic acid metabolic process (GO:0019369)

Organism: Mus musculus
Source: miEAA, GO Annotations indirect mature

microRNAs (23):
mmu-miR-129-1-3p, mmu-miR-758-3p, mmu-miR-181a-5p, mmu-miR-3059-5p, mmu-miR-3473c, mmu-miR-3064-5p, mmu-miR-1896, mmu-miR-129-5p, mmu-miR-3071-5p, mmu-miR-329-3p, mmu-miR-362-3p, mmu-miR-181b-5p, mmu-miR-129-2-3p, mmu-miR-15a-5p, mmu-miR-301b-3p, mmu-miR-181b-1-3p, mmu-miR-30e-5p, mmu-miR-181c-5p, mmu-miR-7b-5p, mmu-miR-466q, mmu-miR-17-5p, mmu-miR-3085-3p, mmu-miR-181d-5p
